microRNA set: NLGN4Y
Species: Homo sapiens
Database: miEAA, miRTarBase mature

microRNAs (2):
- hsa-miR-124-3p
- hsa-miR-335-5p
